Organism: Homo sapiens
Source: Harmonizome dataset HMDB Metabolites of Enzymes
Set type: metabolite
Association: protein-metabolite associations by manual literature curation
Measurement: association by literature curation

Genes (34):
APOC3, MTTP, CEL, LIPF, LIPA, LIPG, LPL, CD36, CPT1B, P4HB, PLB1, LIPE, MOGAT2, PNLIPRP2, PNPLA4, APOA5, MGLL, APOA4, PNLIPRP1, PNLIP, CPT2, MOGAT1, CETP, APOA1, MOGAT3,
SLC27A1, APOB, CPT1A, APOE, DGAT1, LIPC, CES1, DGAT2, PNPLA3

Gene list: TG(22:4(7Z,10Z,13Z,16Z)/22:2(13Z,16Z)/18:3(9Z,12Z,15Z))
Link: http://www.hmdb.ca/metabolites/HMDB54822
